Gene set: human aortic endothelial cell
Species: Homo sapiens
Database: Harmonizome dataset TISSUES Text-mining Tissue Protein Expression Evidence Scores
Description: Human aortic endothelial cell line. (BRENDA Tissue and Enzyme Source Ontology, BTO_0004602)
Set type: tissue
Association: protein-tissue associations from automated text-mining of biomedical literature
Measurement: association by text-mining

Genes (165):
VCAM1, PCDH8, NOS3, ICAM1, SELE, CCL2, TNF, DNM1, AKT1, CXCL8, NOX4, CADM1, F3, JUN, OLR1, DECR1, CRP, APOE, PPIL1, SERPINE1, LIPG, ARB2A, HMOX1, IL1B, THBD,
RAC3, RAC1, SOD2, FOXO1, NFKBIA, CDH5, AKT1S1, CASP3, EDN1, NPPC, MAPK14, IL6, TNFRSF6B, VEGFA, PPARA, ZKSCAN1, ATIC, PPP2R2C, CYBA, CTSV, KDR, SYNE3, CHAC1, ADM, ZNF23,
TLR4, ATF3, MARCHF6, CAT, CAMKK2, IRF1, FN1, PRSS23, GPR45, PTGS2, INS, SELP, LDLR, PPARG, APOA1, VWF, PTGIS, MAPK8, FIS1, AGER, NOX5, TCIM, PLAT, GLO1, MIR217,
NOX1, MIR146A, SERPINA12, ESAM, TFPI, HBA1, SORL1, EIF3E, GJA1, HBA2, ENOX1, FGF2, S100A4, HSPA14, KCNJ14, CXCL3, TLR2, PON2, LPL, MAPK11, HMGB1, NFE2L2, ARG2, MAEA, PARP1,
ECHS1, MMP1, EMCN, STAT3, ABCG1, GET1, PDGFA, CSK, S100A12, NSF, EGR1, TXN, FKBP9, FKBP7, FKBP6, BTRC, CYBB, FKBP3, RCN1, SIRT3, CAV1, GJA4, CTF1, MMP14, MAPK3,
TXNIP, FUT9, HMGCR, CXCL2, MT1G, SYK, SMPD2, RAC2, FOXO3, AVIL, XBP1, BAX, CTSS, IRAK1, FUT5, FKBP10, PROCR, SLC25A4, ANXA5, ACE, UTS2R, MIR214, ALDH1A3, CRK, BCL2L1,
HDAC3, MCAM, NNAT, JAK2, CTSK, RAP2B, RAB1B, MGP, SAR1A, ARG1, MMP9, ALDH2, ARF3, FKBP2, ZFP36
